Alzheimer's Disease_Entorhinal cortex_GSE5281
Homo sapiens, Harmonizome dataset GEO Signatures of Differentially Expressed Genes for Diseases

Study: GSE5281
Link: http://www.ncbi.nlm.nih.gov/geo/query/acc.cgi?acc=GSE5281
Set type: disease perturbation
Association: gene-disease associations by differential expression of gene following disease perturbation
Measurement: gene expression by microarray

Increased expression (300):
KPNB1, SON, MTDH, PTMA, MT-CO1, FXR1, PURA, GALNT1, CREBRF, HMGB1, IPO7, TNRC6A, ZNF148, MAST4, MYCBP2, ARNT, GLIS3, SPEN, KDM2A, CEP350, NAPEPLD, CAMSAP2, ZBTB41, ZNF721, IL6ST,
OSBPL7, SUGT1, ZNF562, WIPF2, BTBD6, USP1, MMUT, DDX24, PCBP2, HNRNPA3, TEX10, RSF1, EIF5B, SOBP, ZBTB4, PALLD, CDK2AP1, RHOT1, NLN, MED13, HSD17B7, KIF5C, ZNF626, COX20, YY1,
RABGAP1, LSG1, TAOK1, DNAJC1, ANKRD12, SETD2, MTREX, NEK6, PHF3, LHFPL6, CAMLG, TOP1, RALBP1, DYNC1LI2, SPOP, MPHOSPH10, ZBTB35, WAC, CERT1, ESF1, PCM1, MACF1, FAT3, ZNF207, ASH1L,
CRTAC1, ARMCX3, SYPL1, RANBP2, RBM33, KMT5A, GNAQ, TRPM7, CNEP1R1, EIF4E1B, SPAG9, CDS2, OCIAD1, LUZP1, CWC27, LOC283683, FAM120B, ELK4, CAMTA1, DESI2, LSAMP, RBM22, LPIN2, RUFY3, RGL1,
PPP4R2, PNPLA8, ADPRS, WDR82, HNRNPH3, RBM26, TMTC3, EEF2K, ZMYND8, LRRN3, BNIP3L, CEP97, SNHG6, BRPF1, GPATCH2L, ITSN1, AGPAT3, GGA1, RUNX1T1, SPOUT1, CLPX, MAP1B, CEBPZ, HOMER1, LOC285812,
WBP1L, DTNA, MED13L, NFKBIA, SELENOH, LOC389831, PRKAB2, PDLIM4, SLC12A2, WNK1, ARLN, ZCRB1, HECW1, FBXW2, PHF2, MTIF2, LUC7L3, RNF213, CHRNA9, EIF2A, YAP1, DROSHA, RORA, YARS1, CCDC43,
SNW1, RBM27, RSRC2, KAT6A, PPM1L, MRPL33, ABHD5, PTPN4, DDX52, RIMS2, PIM3, BTBD7, GRB10, CD44, CCT6A, USP7, FNIP2, PPIG, STAG2, PTPN2, PSMA4, IRS2, TGS1, THRAP3, STAG1,
QNG1, CEP295, SLC22A23, RASD1, SPATS2L, COL27A1, MATR3, FERMT2, MRPL19, GRPEL2, RPL22, E2F3, ATP6V0E1, ACAA1, MXI1, RPL35A, CTNND1, SPIRE2, FDFT1, QDPR, RPS28, PTEN, CREB1, RAB10, AFG3L2,
LRIG2, GGNBP2, ZNHIT6, PTP4A2, AMMECR1L, DCBLD2, SEC22C, FYRD1, MED28, ATF7IP, ZBTB16, SNX24, RASEF, UBXN4, HRH1, SEMA4C, ACVR1B, UBE3A, HES1, ZSCAN2, G3BP1, JUND, FZD8, NCOA1, DNAJC21,
FNIP1, FOXO3, SLC25A29, TSPAN5, B2M, HSP90AA1, ADAMTS4, ACBD5, PACRGL, NAA15, AACS, SOAT1, KLF15, SLC35E1, DUT, ZCCHC18, ZBTB38, PCMTD1, LMO4, IRF2BP2, ZXDC, NDUFS1, RBMS1, PI4K2A, HIF1A,
MAX, SCARB2, CBX3, TTC7A, NHS, LRCH1, TOP2B, MAPK8IP3, GFOD1, LYRM2, ADI1, ANAPC4, ZDHHC2, PRKAR2A, NR1D2, LMNA, HTATIP2, PDPK1, ANKDD1A, SEMA3F, MARVELD2, LCOR, THUMPD1, ANP32B, FBXL3,
SMARCA2, CLU, VSIG10, MGAT5B, TTBK2, ATF4, TAF15, GYPB, SWAP70, BCL6, MRTFB, HMGA2, BTBD1, NEMF, TJP2, MAP3K5, RIT1, SPTBN1, RHOQ, SERP1, ATXN3, PHACTR1, RXYLT1, NFAT5, LPCAT4

Decreased expression (300):
ATXN7L3B, CDC16, NUTF2, MTHFSD, LRP8, STARD3NL, HNRNPL, MZF1, GYPA, NDUFB11, GABBR1, CYB5D1, AGAP2, EPS8L1, AGPAT1, MANBAL, MAST3, STYXL1, P4HTM, BABAM2, TMEM198, CXCR3, STRADB, ATP5IF1, MAMLD1,
SUPT7L, SRCAP, IQSEC1, SLC25A23, GBA1, TOLLIP, ACTR1B, DCAF8, PGM5-AS1, HLA-DQB1, PTP4A1, DDX6, CDC14B, NRP2, SSBP4, NSMCE1, IL21R, KLHL9, CELSR2, DOP1A, SETMAR, RHBDD2, PRPF31, CYP3A43, C11orf24,
SQLE, NUDT18, FAM149A, KIF3B, PRKCI, WWP2, SIPA1L1, IGLJ3, SMARCA4, AP2A2, MAPRE2, PARK7, TTC1, IFNGR2, CISH, PAM, HDLBP, SSR2, SORBS2, KCNQ2, TAPT1, PHC3, POFUT2, PVR, FAU,
RSPH10B2, KCNIP3, CPNE6, MDH2, GABARAP, ZNF337, ZNF627, PFKM, PPME1, ZNF26, PTGER3, HEATR1, AKIRIN2, LSM1, PHB2, PTPN12, ZNF285, ATP6V0A1, CUTA, SLC24A1, COMMD3, ATP5MC1, UNC13B, JRK, GSTA4,
TNFRSF10C, PTK2B, PARP1, ASB8, DNAL4, TPRG1L, MMP28, NPDC1, UBE2L3, EHBP1, PDZD11, GGT7, CAP1, AMIGO1, ATP2C2, SLC9D1, GNL1, DSCAML1, RNF150, PHC1, COQ9, DST, PRPF38A, ST3GAL3, ZER1,
FOXK2, BPNT2, EPS8L2, LOC642852, YWHAQ, MTMR7, GSS, LSM4, AP1M1, LANCL2, ST8SIA2, SLC12A8, MTR, RNF187, ORMDL1, DCAF15, IQCH, COG3, GORASP2, PCNX2, SLC8A1, MRPL36, UCKL1, PPP2R1A, TNXB,
KCNQ3, QSOX2, ZCCHC17, RTL6, AP3S2, ACP2, ZC3H13, CCDC92, AP4B1, CACNA1D, PSMB2, SMAD3, CCDC14, ANKMY1, ANAPC5, B3GAT1, AIFM1, MAPK1, CHST1, TMEM161A, TP53AIP1, NPTX2, EIF3K, MCM4, BIN1,
POLR1HASP, CREG1, DICER1, IKZF1, ZCCHC3, PDE3B, ZNF219, PXDN, PODN, ARFGAP2, ZFP64, PDK1, FIBP, TIMM17A, MIR100HG, CSRNP2, MRPS14, SLC35E2A, PRLR, DHX16, PHLDB3, LST1, ARID1A, PCYOX1L, B4GALT7,
N4BP2L1, RPL10A, EFHC1, SLC17A7, NPR1, CD99L2, PDX1, PLXNA1, CPEB1, CERS5, CDC27, NAGLU, WWTR1-AS1, SEC61A2, ERLEC1, TSC22D1-AS1, ZNF34, DNAJC18, CRMP1, NDUFS6, CBY1, NAB1, GOLGA7, GGA2, SLC60A2,
SLIT1, ENTPD6, DIDO1, ACTG1, SSR4, COPZ1, UQCC6, LOC100288490, TSHZ2, GIT2, DLG3, ADH6, GAD1, RFNG, ZNF829, COPS7A, GFM1, XPC, BTG3, PFN2, ST8SIA4, AIMP2, NHP2, MGAT3, KIAA0930,
VCF1, TRIAP1, PEX16, ZNF415, VPS36, TTC19, PSMG2, EML2, SLC41A3, BRD9, MAPRE3, TDP1, ADAM17, SPATA6L, LOC100506274, CASTOR3P, PPFIA2, CIRBP, PAX1, WDR90, LOC284926, PHPT1, MCTP2, TMEM60, CYLD,
GPR162, RBM45, USP25, DYNC1H1, ATXN10, SP3, EPB41L4A, RNF126, SIK1, GPR173, NEIL1, CTTNBP2, RARG, PINK1, FBXO4, TXNL4A, SPOCK1, ACY1, FAAP100, NARS1, CD36, LINC00173, TRMT11, PORCN, LYSMD1
